# response to cholesterol

Organism: Macaca mulatta
Source: Gene Ontology annotations
Aspect: biological process
Evidence codes: IEA electronic annotation; ISS sequence or structural similarity

Any process that results in a change in state or activity of a cell or an organism (in terms of movement, secretion, enzyme production, gene expression, etc.) as a result of a cholesterol stimulus.

Genes annotated directly (2):
- CCL3 (chemokine (C-C motif) ligand 3): involved in, ISS
- TGFB1 (transforming growth factor beta 1): involved in, IEA; ISS

Genes annotated directly: involved in, IEA (6):
CCR5 SMAD2 PMVK TGFBR1 ABCA2 TGFBR2

Further genes annotated to more specific terms (8):
MLC1 LOC699486 SMO GPR155 LRP6 PTCH1 GPLD1 OSBPL7

Identifier: GO:0070723
Parent terms: is a response to sterol; is a response to alcohol
Child terms with annotated genes: cellular response to cholesterol (8)
